EIF2AK3 (eukaryotic translation initiation factor 2 alpha kinase 3)
Homo sapiens, KEA3, PhosD.All library

Content: substrates predicted by PhosD

Predicted substrates (5):
EIF1AX EIF2S1 RPA1 RPA2 RPA3
